Gene list: cpeb1
Species: Homo sapiens
Database: Harmonizome dataset GeneRIF Biological Term Annotations
Description: cytoplasmic polyadenylation element binding protein 1. This gene encodes a member of the cytoplasmic polyadenylation element binding protein family. This highly conserved protein binds to a specific RNA sequence, called the cytoplasmic polyadenylation element, found in the 3' untranslated region of some mRNAs. The encoded protein functions in both the cytoplasm and the nucleus. It is involved in the regulation of mRNA translation, as well as processing of the 3' untranslated region, and may play a role in cell proliferation and tumorigenesis. Alternative splicing results in multiple transcript variants. [provided by RefSeq, Jan 2014] (NCBI Entrez Gene Database, 64506)
Set type: biological term
Association: gene-biological term associations from literature-supported statements describing functions of genes
Measurement: association by literature curation

Genes (7):
CPEB1, FMR1, GAPDH, MIR101-1, MIR101-2, TENT2, XPO1
